# hsa-miR-146a-5p

Organism: Homo sapiens
Source: ENCORI (starBase), predicted sites supported by Argonaute CLIP-seq

Targets (1222):
A2M, ABCC1, ABCC10, ABCC5, ABHD17C, ABHD2, ABLIM1, AC004687.2, AC010463.1, AC012184.2, AC020907.6, AC036214.3, AC068547.1, AC068946.2, AC104452.1, AC244197.3, ACAT1, ACER3, ACLY, ACTA2, ACVRL1, ADAM19, ADAR, ADAT1, ADCY9,
ADD1, ADGRE5, ADGRF5, ADGRG1, ADGRL2, AEN, AFF4, AGBL5, AGO1, AKAP1, AKAP11, AKAP6, AKT1S1, AKT2, AL096711.2, AL121758.1, AL353671.1, AL358472.7, AL391628.1, ALG10, ALG10B, ALKBH5, ALPP, AMOTL2, ANAPC13,
ANK2, ANKFY1, ANKH, ANKMY2, ANKRD46, ANKRD52, ANO7, ANXA7, AP000295.1, AP2B1, AP3M1, AP3S2, APC, APMAP, APPL1, ARF5, ARF6, ARFGAP2, ARFGEF3, ARHGAP26, ARHGAP5, ARHGEF2, ARHGEF40, ARID3A, ARID3B,
ARK2N, ARL2BP, ARL5A, ARL6IP1, ARL8A, ARNT2, ARPIN-AP3S2, ARPP19, ARRDC1, ASAP1, ASS1, ASXL2, ATAD1, ATAD3B, ATG12, ATG16L1, ATG9A, ATMIN, ATP11A, ATP13A3, ATP2B1, ATP2B2, ATP5MC2, ATP5MC3, ATP6V0D1,
ATP6V1H, ATP8B2, ATXN10, ATXN1L, AUTS2, AVL9, B3GNT2, B4GALT3, B4GALT4, B4GALT5, BABAM1, BACE1, BACH1, BAG1, BAHD1, BAIAP2L1, BAZ2B, BBS10, BCAS1, BCAT1, BCAT2, BCL2L11, BCL9, BCLAF1, BDNF,
BGN, BICD2, BMP2K, BMPR1A, BMPR2, BPNT1, BRCA1, BRD3, BRK1, BRPF3, BSG, BTBD7, BTG2, BZW1, C18orf32, C1orf198, C1orf210, C1QBP, C2orf68, C8orf33, CACNA2D1, CADM1, CADM2, CALM1, CALM3,
CALR, CAMK2D, CAMSAP1, CAMSAP2, CAMTA2, CAPN2, CAPNS1, CAPRIN1, CAPZA1, CAPZB, CARD10, CASP2, CASP7, CAT, CAVIN1, CBL, CBX3, CBX5, CCDC50, CCDC6, CCDC93, CCK, CCNJ, CCNL2, CCT2,
CD109, CD276, CD34, CD44, CD46, CD47, CD59, CD80, CD93, CDC42SE1, CDH11, CDIPT, CDK1, CDK12, CDK5R1, CDK6, CDKN1A, CDKN3, CDR2, CDS1, CELF1, CELF2, CEMIP, CEP170B, CERK,
CERS2, CHEK1, CHKA, CHML, CHMP1B, CHMP4B, CHRNA2, CHST14, CHTF8, CHUK, CIAO1, CILK1, CIPC, CISD1, CKAP2, CKAP4, CLASP2, CLEC2D, CLINT1, CLSTN1, CLSTN2, CLTA, CMTM6, CNIH4, CNOT4,
CNOT6, CNOT6L, CNST, COA7, COASY, COL5A1, COL6A3, COMMD9, COPA, COPS7B, COPS8, COPZ1, COQ8A, COX15, CPEB3, CPM, CREB3L2, CREB5, CREBL2, CRTAP, CRY1, CSE1L, CSGALNACT2, CSNK1E, CTDSP2,
CTDSPL, CTSB, CUL5, CYB5D1, CYBRD1, CYFIP2, CYP51A1, CYP7B1, CYTH1, CYTH3, DBT, DCAF12, DCAF17, DCAF5, DCAF7, DCK, DCP2, DCUN1D4, DDAH1, DDX17, DDX19A, DENND11, DERPC, DHX36, DIO2,
DIP2B, DKC1, DKK3, DLC1, DLG1, DMAC2, DMXL2, DNAJA2, DNAJB14, DNAJB4, DNAJC16, DNAJC5, DNAJC6, DNTTIP2, DPF2, DPP3, DPPA4, DPYSL2, DRG2, DST, DTNA, DUSP16, DUSP22, DYNC1I2, DYNLL2,
DYRK2, E2F3, EAF1, EARS2, EDEM3, EFNB2, EFS, EGFR, EGR1, EGR3, EIF1B, EIF2AK1, EIF3J, EIF4A2, EIF4B, EIF4EBP2, EIF4G2, ELAVL1, ELF2, ELMOD2, ELOVL5, EMC6, EML4, EP400, EPB41,
EPB41L4A, EPG5, ERAL1, ERBB4, ERC1, ERGIC2, ERLEC1, ERLIN2, ERRFI1, ESR1, ESYT2, ETF1, ETS2, EVI5, EXOC8, EXOSC2, EXOSC6, EXTL3, EYA4, FADD, FAM114A1, FAM120AOS, FAM168B, FAM199X, FAM219B,
FAM43A, FAM8A1, FANCF, FBRS, FBXL17, FBXL3, FBXL5, FBXO10, FBXO21, FBXO28, FBXO3, FBXO30, FBXW11, FBXW2, FBXW7, FCF1, FGFBP3, FHL1, FIS1, FLNA, FLOT2, FLT4, FN1, FOXD2, FOXJ2,
FOXK1, FOXO3, FOXP1, FOXQ1, FRMD8, FRS2, FRY, FRYL, FURIN, FXYD3, FXYD6, FYCO1, FZD3, G3BP1, G3BP2, GABRA1, GABRB3, GALC, GALK1, GALNT10, GATA4, GATAD1, GATC, GATD1, GATD3,
GCC2, GDI1, GFRA1, GGA2, GINM1, GINS1, GIT2, GJC1, GLDN, GM2A, GNAI2, GNB4, GNG2, GNL3, GNS, GOLM1, GOT1, GPCPD1, GPM6B, GPR107, GPRASP2, GPRC5B, GPX3, GRPEL2, GRSF1,
GRWD1, GTF3C4, GTPBP1, HACD2, HADHA, HADHB, HAPSTR1, HECA, HECTD1, HELZ, HHIP, HIF1AN, HINT1, HIPK1, HIPK3, HLA-C, HMG20A, HMGB3, HNF4A, HNRNPC, HNRNPD, HNRNPH3, HNRNPUL2, HOXA9, HOXB8,
HS2ST1, HS3ST3B1, HSP90AA1, HSPA13, HSPA4, HSPA9, HSPB8, HSPG2, HYCC2, HYOU1, ID2, IDS, IER5, IFNAR1, IFNAR2, IGF1R, IGFBP4, IGFBP5, IKBKB, IL6, IMPA2, IMPDH1, INPPL1, INSIG1, INTS15,
IPO9, IPPK, IQGAP1, IRAK1, IST1, ITCH, ITFG1, ITGAV, ITM2C, ITPKB, ITPRID2, ITPRIPL2, ITSN1, IVNS1ABP, JCAD, JMJD1C, JPT2, JUN, KAT7, KAZN, KBTBD2, KCNG3, KCNK5, KCTD15, KCTD20,
KCTD3, KDELR1, KDM2A, KDM2B, KDM5A, KDM6B, KDM7A, KDSR, KHDRBS1, KIAA0408, KIF1C, KIF2C, KLF3, KLF7, KLHDC3, KLHL15, KLHL28, KLHL31, KLHL42, KLHL5, KMT2C, KMT2D, KPNA6, KRT10, KRT80,
LAD1, LAMP1, LANCL1, LARP4B, LASP1, LBR, LCOR, LDB3, LEPROT, LETM1, LFNG, LGALS3BP, LGALS8, LIFR, LIMCH1, LIMD1, LIN28B, LIN7C, LIPG, LNPEP, LNPK, LONP2, LPGAT1, LPIN2, LPL,
LPP, LRRFIP2, LSM14B, LSM4, LY75, LY75-CD302, LYSMD1, MAP1B, MAP3K21, MAP3K8, MAP4K4, MAPK1, MAPK14, MAPK8IP1, MARCHF5, MARCHF6, MARCKSL1, MARK2, MARK4, MAT2A, MBNL3, MCFD2, MDFIC, MEAF6, MECP2,
MED1, MED20, MED26, MEGF9, MEPCE, METTL21A, METTL9, MFSD2A, MFSD6, MGAT4A, MIB1, MIDN, MIEF1, MINDY2, MKLN1, MKRN1, MLEC, MLLT1, MLLT11, MLXIP, MMGT1, MMRN1, MMS22L, MN1, MNT,
MOB1B, MOB4, MOSMO, MPDU1, MPEG1, MPHOSPH6, MPHOSPH8, MPZL1, MRE11, MRFAP1, MRFAP1L1, MRPL19, MRPL37, MRPS10, MRPS28, MSI2, MSL1, MTA2, MTAP, MTF1, MTG2, MTHFD2, MTMR9, MTPAP, MTPN,
MTR, MTUS1, MVB12A, MXD1, MXD4, MYADM, MYBL1, MYO1B, MYO5A, MYZAP, N4BP1, NAA50, NAA60, NACC1, NBR1, NCAPG, NCOA5, NCOA7, NCR3LG1, NDEL1, NDUFA2, NECTIN1, NEMP1, NF2, NFAT5,
NFATC2IP, NFE2L1, NFIB, NFIX, NHLRC2, NICN1, NID1, NIN, NISCH, NKIRAS2, NKTR, NME1, NMT1, NOLC1, NOTCH2, NPLOC4, NPR3, NPTN, NPTX1, NR2C2AP, NR2F2, NRAS, NRF1, NRP2, NT5DC1,
NUAK2, NUDCD3, NUDT21, NUMB, NUP155, NUP58, NXT2, OAS2, OAZ2, ONECUT2, OPA1, ORAI3, OSBP, OSBPL2, OSGIN2, OTUB1, OTUD4, PABIR2, PACS1, PAFAH1B1, PAG1, PAICS, PAK2, PALM2AKAP2, PAQR5,
PARD6B, PATL1, PCBP1, PCYOX1, PDE3A, PDE7A, PDGFA, PDHA1, PDLIM1, PDPR, PDS5A, PDS5B, PDZD2, PEG10, PER1, PGK1, PGR, PHC2, PHF12, PHF2, PHF20L1, PHF6, PHF8, PHKB, PHLDA1,
PHLDB1, PHLPP2, PHYHIPL, PI4KB, PIEZO2, PIGN, PIK3R3, PITHD1, PKN2, PLAGL1, PLEK, PLEKHB1, PLEKHB2, PLEKHG3, PLXNA2, PMAIP1, PMEPA1, PMF1, PNPLA8, PNPO, PNRC2, PODXL, POLDIP3, POLR2E, POLR2M,
POU2F1, POU2F2, PPARGC1A, PPFIA1, PPHLN1, PPIL2, PPM1A, PPM1B, PPM1K, PPP1R12B, PPP1R15B, PPP1R16B, PPP2R1B, PPP2R2A, PPP2R5E, PPP3CA, PPP4R2, PRC1, PRCP, PRDM13, PRDM2, PRKAA2, PRKAB2, PRKACA, PRKACB,
PRKAR2A, PRKCE, PRKCI, PRMT6, PROM2, PRP4K, PRPS1, PRR12, PRRX1, PSAP, PSAT1, PSD4, PSENEN, PSMD7, PTAR1, PTBP1, PTCH1, PTGFRN, PTK2, PTMA, PTPA, PTPN1, PTPN11, PTPRA, PUM2,
PWWP3A, PXN, QKI, RAB18, RAB1B, RAB23, RAB2B, RAB3B, RAB3GAP1, RAB3IP, RABEP1, RABGAP1, RABL3, RAC1, RAD1, RAF1, RALBP1, RALGAPB, RALGPS2, RARA, RARG, RBFOX1, RBL1, RBM14-RBM4, RBM25,
RBM26, RBM33, RBM39, RBM4, RBM42, RBM8A, RCAN1, RCAN2, RCHY1, REEP5, REL, REPIN1, RER1, RERE, RFTN2, RFX7, RFXAP, RGS4, RGS5, RHEB, RHOA, RIGI, RIMS4, RIPOR2, RMDN3,
RNF114, RNF14, RNF144A, RNF169, RNF26, RNF34, RNF4, RNF44, RO60, ROBO4, ROCK2, ROR1, RPL17-C18orf32, RPL31, RPL5, RPRD2, RPS15, RPS6, RPS6KA4, RRAGA, RRBP1, RRP15, RTF2, RUFY2, SACS,
SAMD8, SAMD9L, SAP30BP, SAR1A, SARAF, SBF2, SCAMP1, SCCPDH, SCD, SCML1, SCML2, SCP2, SCRN3, SDAD1, SDC1, SDC4, SDCBP, SDE2, SEC16A, SEC23IP, SEC24A, SEC61A1, SECISBP2L, SELENOI, SELENON,
SEMA3C, SEMA6A, SEMA6B, SENP2, SEPTIN2, SEPTIN9, SERBP1, SERINC1, SERP2, SERTAD2, SESN3, SET, SETD2, SF1, SFMBT1, SFRP1, SFXN1, SFXN2, SGCB, SGSM2, SH2D1B, SH3BGRL2, SH3BP5L, SH3GL1, SH3PXD2A,
SH3PXD2B, SH3RF1, SH3RF3, SHTN1, SIK3, SIKE1, SIN3A, SKIL, SKP1, SLC10A3, SLC11A2, SLC12A6, SLC16A9, SLC1A1, SLC1A2, SLC1A4, SLC1A5, SLC25A17, SLC25A3, SLC25A37, SLC25A44, SLC29A1, SLC2A3, SLC30A6, SLC30A9,
SLC35A1, SLC35E3, SLC35F1, SLC38A1, SLC38A2, SLC39A1, SLC39A10, SLC4A7, SLC6A6, SLC7A1, SLC7A2, SLC7A5, SLC9A2, SLF2, SLK, SMAD2, SMAD3, SMCR8, SMG6, SMG7, SMIM30, SMU1, SNIP1, SNTB2, SNX30,
SNX5, SNX6, SOCS4, SOCS5, SORT1, SOWAHC, SOX4, SOX5, SPAST, SPCS1, SPG21, SPIN1, SPIN4, SPINDOC, SPOP, SPTAN1, SPTBN1, SPTLC1, SPTLC2, SQSTM1, SRF, SRGAP1, SRPK1, SRPRB, SRSF1,
SRSF6, SRXN1, SSH1, SSNA1, SSR1, SSR3, ST13, ST8SIA4, STARD7, STAT1, STAU1, STC1, STIM2, STK10, STK17A, STK17B, STK25, STK35, STK38, STK4, STK40, STMN1, STOML1, STRN4, STX12,
STX3, STXBP1, STXBP5, SUB1, SUMO3, SUN1, SUPT16H, SUPT4H1, SUPT6H, SUSD6, SUV39H1, SYNCRIP, SYNGR2, SYNJ1, SYNJ2, SYNPO, SYT1, TADA2B, TAF1, TAF8, TANC1, TANC2, TARDBP, TBC1D16, TBC1D20,
TBL1XR1, TBX3, TCEAL4, TCF4, TCIRG1, TERF1, TET2, TEX261, TFAM, TGFBR2, TGIF1, THAP1, THAP5, THRB, THSD4, TIFA, TIMM23, TK1, TLCD5, TLR4, TM9SF2, TMED2, TMED3, TMED9, TMEM101,
TMEM109, TMEM123, TMEM135, TMEM167A, TMEM185B, TMEM214, TMEM245, TMEM250, TMEM33, TMEM39A, TMEM63C, TMPPE, TMX3, TNFRSF10D, TNRC6A, TNS4, TOMM34, TOR1A, TOR1AIP2, TOR1B, TOR4A, TP53INP1, TPM1, TPM4, TRAF6,
TRAK2, TRAM1, TRAM2, TRAPPC10, TRAPPC13, TRIB3, TRIM16, TRIM28, TRIM37, TRIM5, TRIM8, TRMT6, TSC22D1, TSN, TSPAN14, TSPOAP1, TSPYL1, TSR3, TTC14, TTL, TTPAL, TUBA1A, TULP4, TUSC2, TXLNG,
TXNIP, UBE2E2, UBE2G1, UBE2G2, UBE2W, UBE2Z, UBFD1, UBN2, UBQLN4, UBR1, UBR4, UBR5, UBTF, UBXN2B, UGP2, ULK1, UPF1, USP22, USP24, USP25, USP3, USP33, USP37, USP54, USP9X,
UTRN, VAT1, VIM, VOPP1, VPS13D, VPS50, VTI1B, WARS1, WASF3, WBP2, WDR36, WDR4, WDR45B, WDR47, WIPF2, WRAP73, WSB2, WWC2, XPO1, YAP1, YEATS4, YES1, YPEL2, YRDC, YWHAB,
YWHAG, ZBTB2, ZBTB34, ZBTB41, ZBTB44, ZBTB6, ZC3H14, ZC3H4, ZC3H6, ZCCHC14, ZDHHC3, ZDHHC7, ZDHHC9, ZFAND5, ZFYVE1, ZFYVE26, ZKSCAN5, ZMIZ1, ZMYND19, ZNF106, ZNF138, ZNF148, ZNF207, ZNF217, ZNF253,
ZNF264, ZNF273, ZNF275, ZNF3, ZNF322, ZNF367, ZNF416, ZNF451, ZNF529, ZNF540, ZNF592, ZNF595, ZNF614, ZNF619, ZNF629, ZNF644, ZNF652, ZNF678, ZNF841, ZNF92, ZNRF2, ZNRF3
